S-(+)-Rolipram
Homo sapiens, DSigDB

Evidence: Therapeutic Target Database

Inhibitor (4):
PDE4A PDE4B PDE4D PDE4C
